Organism: Homo sapiens
Source: Harmonizome dataset HMDB Metabolites of Enzymes
Set type: metabolite
Association: protein-metabolite associations by manual literature curation
Measurement: association by literature curation

Genes (42):
- PLA2G6 (phospholipase A2 group VI)
- ATP8B2 (ATPase phospholipid transporting 8B2)
- ATP10D (ATPase phospholipid transporting 10D (putative))
- ATP8B1 (ATPase phospholipid transporting 8B1)
- ATP8B3 (ATPase phospholipid transporting 8B3)
- PLA2G2F (phospholipase A2 group IIF)
- PLD1 (phospholipase D1)
- PLA2G10 (phospholipase A2 group X)
- ATP8A2 (ATPase phospholipid transporting 8A2)
- ATP9A (ATPase phospholipid transporting 9A)
- PLA2G4B (phospholipase A2 group IVB)
- PLSCR4 (phospholipid scramblase 4)
- SELENOI (selenoprotein I)
- PISD (phosphatidylserine decarboxylase)
- PLSCR2 (phospholipid scramblase 2)
- ATP11B (ATPase phospholipid transporting 11B (putative))
- ATP8B4 (ATPase phospholipid transporting 8B4 (putative))
- NAPEPLD (N-acyl phosphatidylethanolamine phospholipase D)
- PLA2G3 (phospholipase A2 group III)
- ATP11A (ATPase phospholipid transporting 11A)
- PEMT (phosphatidylethanolamine N-methyltransferase)
- PLD4 (phospholipase D family member 4)
- PLD2 (phospholipase D2)
- ATP11C (ATPase phospholipid transporting 11C (ATP11C blood group))
- PLD3 (phospholipase D family member 3)
- ATP10B (ATPase phospholipid transporting 10B (putative))
- PLA2G12B (phospholipase A2 group XIIB)
- PLA2G5 (phospholipase A2 group V)
- CEPT1 (choline/ethanolamine phosphotransferase 1)
- PEBP1 (phosphatidylethanolamine binding protein 1)
- PLSCR1 (phospholipid scramblase 1)
- PLSCR5 (phospholipid scramblase family member 5)
- PEBP4 (phosphatidylethanolamine binding protein 4)
- PLA2G1B (phospholipase A2 group IB)
- PLA2G2E (phospholipase A2 group IIE)
- ABHD4 (abhydrolase domain containing 4, N-acyl phospholipase B)
- PLA2G2D (phospholipase A2 group IID)
- ATP8A1 (ATPase phospholipid transporting 8A1)
- PLTP (phospholipid transfer protein)
- PLA2G4A (phospholipase A2 group IVA)
- PLSCR3 (phospholipid scramblase 3)
- ATP10A (ATPase phospholipid transporting 10A (putative))

Set: PE(20:5(5Z,8Z,11Z,14Z,17Z)/22:4(7Z,10Z,13Z,16Z))
Link: http://www.hmdb.ca/metabolites/HMDB09471
